Compound: propranolol
Species: Homo sapiens
Database: DSigDB
Evidence: PubChem bioassay activity

Targets (2):
- EHMT2 (euchromatic histone lysine methyltransferase 2): Potency 3.1623 uM
- TDP1 (tyrosyl-DNA phosphodiesterase 1): Potency 16.3601 uM
